# sex reversal

Organism: Mus musculus (genes given as human orthologs)
Source: Harmonizome dataset MPO Gene-Phenotype Associations
Set type: phenotype
Association: gene-phenotype associations from phenotyping studies of knockout mice
Measurement: association by various assays depending on phenotype

Development of the reproductive system is inconsistent with the chromosomal sex. (Human Phenotype Ontology, HP_0012245)

Genes (16):
- AMH (anti-Mullerian hormone)
- AMHR2 (anti-Mullerian hormone receptor type 2)
- AR (androgen receptor)
- CBX2 (chromobox 2)
- CYP11A1 (cytochrome P450 family 11 subfamily A member 1)
- FGF9 (fibroblast growth factor 9)
- GADD45G (growth arrest and DNA damage inducible gamma)
- GATA4 (GATA binding protein 4)
- LHX9 (LIM homeobox 9)
- MAP3K4 (mitogen-activated protein kinase kinase kinase 4)
- NR0B1 (nuclear receptor subfamily 0 group B member 1)
- NR5A1 (nuclear receptor subfamily 5 group A member 1)
- SRY (sex determining region Y)
- TCF21 (transcription factor 21)
- WNT4 (Wnt family member 4)
- WT1 (WT1 transcription factor)

Link: http://www.informatics.jax.org/searches/Phat.cgi?id=MP:0005652
